Organism: Homo sapiens
Source: TransmiR v3, ChIP-seq

Level 1: binding at a predicted promoter (21):
- hsa-mir-153-1
- hsa-mir-4793
- hsa-mir-486-1
- hsa-mir-2467
- hsa-mir-6728
- hsa-mir-6752
- hsa-mir-1302-10
- hsa-mir-26a-1
- hsa-mir-1302-3
- hsa-mir-6835
- hsa-mir-4485
- hsa-mir-626
- hsa-mir-4441
- hsa-mir-3648-2
- hsa-mir-10396a
- hsa-mir-340
- hsa-mir-4440
- hsa-mir-12136
- hsa-mir-7-3
- hsa-mir-197
- hsa-mir-6859-2

Level 2: binding at a promoter supported by high-throughput data (16):
hsa-mir-1253 hsa-mir-2909 hsa-mir-3121 hsa-mir-3680-1 hsa-mir-4503 hsa-mir-4774 hsa-mir-4786 hsa-mir-5000 hsa-mir-5001 hsa-mir-591 hsa-mir-6070 hsa-mir-6512 hsa-mir-6859-3 hsa-mir-6862-1 hsa-mir-6866 hsa-mir-762

Transcription factor: IKZF4 (IKAROS family zinc finger 4)
